vitamin D 25-hydroxylase activity (GO:0070643)
Homo sapiens, miEAA, GO Annotations indirect mature

microRNAs (15):
- hsa-miR-6737-3p
- hsa-miR-654-3p
- hsa-miR-125b-5p
- hsa-miR-215-5p
- hsa-miR-8485
- hsa-miR-636
- hsa-miR-4643
- hsa-miR-26b-5p
- hsa-miR-218-5p
- hsa-miR-4666b
- hsa-miR-5008-3p
- hsa-miR-192-5p
- hsa-miR-3977
- hsa-miR-7157-3p
- hsa-miR-6889-3p
